# AFDL

Organism: Caenorhabditis briggsae
Source: WormBase anatomy annotations

Amphid finger cell, neuron associated with amphid sheath

Genes expressed here (2):
- Cbr-gcy-18 (Protein CBR-GCY-18): WBPaper00046365
- Cbr-gcy-8 (Protein CBR-GCY-8): WBPaper00046365

Identifier: WBbt:0003993
Parent terms: is a lateral ganglion left neuron; is a AFD; is a head neuron; is a embryonic cell; part of amphid left sensillum
